Phenotype: cranial vasculature
Species: Danio rerio
Database: ZFIN single-gene phenotypes, by affected structure or process
Description: Is an interconnected tubular multi-tissue structure that contains fluid that is actively transported around the head.
Identifier: ZFA:0001267
Synonyms: head vasculature
Parent terms: is a vasculature; part of head
Child terms with annotated genes: brain vasculature (94); pharyngeal vasculature (40); cranial blood vessel (97)
Aspect: zebrafish anatomy

Genes whose perturbation gives this phenotype (63):
- thsd1 (thrombospondin, type I, domain containing 1): (broken) s843Tg; sd2Tg + MO2-thsd1 ZDB-PUB-160130-7; (hemorrhagic) s843Tg; sd2Tg + MO2-thsd1 ZDB-PUB-160130-7; (broken) AB/TU + MO1-thsd1 ZDB-PUB-161130-6; 1 more
- tcf21 (transcription factor 21): (absent) tcf21<sk1/sk1>; fb7Tg; pd37Tg ZDB-PUB-151228-1
- acvrl1 (activin A receptor like type 1): (malformed) la116Tg; sd2Tg + MO3-acvrl1 ZDB-PUB-130729-9
- wnk1b (WNK lysine deficient protein kinase 1b): (angiogenesis process quality) y1Tg + MO4-wnk1b ZDB-PUB-140830-2; (aplastic) y1Tg + MO4-wnk1b ZDB-PUB-140830-2
- dll4 (delta like canonical Notch ligand 4): (branchiness) y1Tg + MO3-dll4 ZDB-PUB-090511-24
- grik5 (glutamate ionotropic receptor kainate type subunit 5): (broken) la116Tg + MO1-grik5 ZDB-PUB-190305-2; (increased permeability) la116Tg + MO1-grik5 ZDB-PUB-190305-2
- eif2b3 (eukaryotic translation initiation factor 2B subunit gamma): (increased branchiness) eif2b3<ck156a/ck156a>; s843Tg ZDB-PUB-210202-2; (angiogenesis increased occurrence) eif2b3<ck156a/ck156a>; s843Tg ZDB-PUB-210202-2
- erg (ETS transcription factor ERG): (hemorrhagic) la116Tg; sd2Tg + MO3-erg ZDB-PUB-081008-10
- ccn1l2 (cellular communication network factor 1, like 2): (sprouting angiogenesis process quality) s843Tg + MO2-ccn1l2 ZDB-PUB-190821-7; (sprouting angiogenesis process quality) s843Tg + MO1-ccn1l2 ZDB-PUB-190821-7
- arhgef7b (Rho guanine nucleotide exchange factor 7b): (morphology) arhgef7b<m292/m292>; la116Tg ZDB-PUB-070629-9; (immature) arhgef7b<m292/m292>; la116Tg ZDB-PUB-070629-9; (blood vessel endothelial cell separated from head mesenchyme mesenchymal cell) arhgef7b<m292/m292> (IND) ZDB-PUB-070629-9; 5 more
- cygb1 (cytoglobin 1): (decreased amount) cygb1<sud20/sud20> (RW) ZDB-PUB-201229-21
- rnf213a (ring finger protein 213a): (angiogenesis process quality) rnf213a<zf1060/zf1060>; zf531Tg ZDB-PUB-160430-9
- kmt2d (lysine methyltransferase 2D): (malformed) kmt2d<zy59/zy59>; la116Tg ZDB-PUB-190904-3
- scrib (scribble planar cell polarity protein): (malformed) s843Tg + MO1-scrib ZDB-PUB-130211-7; (malformed) s843Tg + MO2-scrib ZDB-PUB-130211-7
- bmp10 (bone morphogenetic protein 10): (malformed) la116Tg; sd2Tg + MO1-bmp10 ZDB-PUB-130729-9
- slc16a2 (solute carrier family 16 member 2): (morphology) AB + MO5-slc16a2 ZDB-PUB-171204-35; (malformed) s843Tg + MO3-slc16a2 ZDB-PUB-140513-223
- wnk1a (WNK lysine deficient protein kinase 1a): (angiogenesis process quality) y1Tg + MO1-wnk1a ZDB-PUB-140830-2; (aplastic) y1Tg + MO1-wnk1a ZDB-PUB-140830-2
- pak2a (p21 protein (Cdc42/Rac)-activated kinase 2a): (fragile) WIK + MO2-pak2a + MO3-pak2a ZDB-PUB-070629-9; (hemorrhagic) WT + MO4-pak2a ZDB-PUB-090105-7
- vegfc (vascular endothelial growth factor c): (lymphatic system decreased functionality) vegfc<hu5055/hu5055>; nz101Tg ZDB-PUB-140607-9
- tars1 (threonyl-tRNA synthetase 1): (dorsal region increased branchiness) tars1<y58/y58>; la116Tg ZDB-PUB-160130-9; (increased branchiness) la116Tg + MO2-tars1 ZDB-PUB-160130-9; (angiogenic sprout increased amount) la116Tg + MO2-tars1 ZDB-PUB-160130-9; 4 more
- kdr (kinase insert domain receptor (a type III receptor tyrosine kinase)): (vascular lymphangioblast decreased amount) kdr<uq38bh/uq38bh>; y7Tg ZDB-PUB-190822-13
- hars (histidyl-tRNA synthetase): (spatial pattern) hars<cq34/cq34>; s843Tg ZDB-PUB-180511-5; (morphology) hars<cq34/cq34>; s843Tg ZDB-PUB-180511-5
- krit1 (KRIT1 ankyrin repeat containing): (unlumenized) krit1<t26458/t26458>; s843Tg ZDB-PUB-080515-7; (unlumenized) krit1<t26458/t26458> ZDB-PUB-080515-7; (morphology) krit1<t26458/t26458> ZDB-PUB-080515-7
- ephb4a (eph receptor B4a): (morphology) sd2Tg; y1Tg + MO3-ephb4a ZDB-PUB-180223-11
- gdf6a (growth differentiation factor 6a): (hemorrhagic) WT + MO3-gdf6a ZDB-PUB-021106-13
- tln1 (talin 1): (hemorrhagic) tln1<uq1al/uq1al> ZDB-PUB-221101-11
- ilk (integrin linked kinase): (broken) ilk<hu801/hu801> ZDB-PUB-070806-6
- dre-mir-132-1 (microRNA 132-1): (hemorrhagic) AB + MO4-dre-mir-132-1 ZDB-PUB-170422-7; (hemorrhagic) s843Tg + MO1-dre-mir-132-1 ZDB-PUB-170422-7; (hemorrhagic) s843Tg; sd2Tg + MO4-dre-mir-132-1 ZDB-PUB-170422-7; 2 more
- itgb1b (integrin subunit beta 1b): (hemorrhagic) itgb1b<mi371/mi371>; y1Tg ZDB-PUB-180829-4
- sulf1 (sulfatase 1): (lacks parts or has fewer parts of type central artery) s844Tg; sd2Tg + MO3-sulf1 ZDB-PUB-130904-17; (blood circulation disrupted) s844Tg; sd2Tg + MO3-sulf1 ZDB-PUB-130904-17; (broken) s844Tg + MO3-sulf1 ZDB-PUB-130904-17; 3 more
- mir27a (microRNA 27a): (hemorrhagic) AB + MO1-mir27a ZDB-PUB-120106-3
- chaf1b (chromatin assembly factor 1, subunit B): (morphology) chaf1b<nt2/nt2>; y1Tg ZDB-PUB-140513-284
- drosha (drosha ribonuclease III): (decreased amount) s843Tg + MO1-drosha ZDB-PUB-180118-15; (decreased size) s843Tg + MO2-drosha ZDB-PUB-180118-15; (decreased amount) s843Tg + MO2-drosha ZDB-PUB-180118-15; 1 more
- tnnt2a (troponin T type 2a (cardiac)): (unlumenized) y1Tg + MO1-tnnt2a ZDB-PUB-080515-7
- mfsd2aa (MFSD2 lysolipid transporter A, lysophospholipid a): (porous) s896Tg + MO1-mfsd2aa ZDB-PUB-150526-2
- spred1 (sprouty related EVH1 domain containing 1): (broken) s843Tg; sd2Tg + MO2-spred1 ZDB-PUB-080826-8
- cav1 (caveolin 1): (spatial pattern) y1Tg + MO1-cav1 ZDB-PUB-061227-25; (spatial pattern) y1Tg + MO2-cav1 ZDB-PUB-061227-25
- rasip1 (Ras interacting protein 1): (broken) s843Tg; sd2Tg + MO2-rasip1 + MO4-tp53 ZDB-PUB-130807-5; (broken) s843Tg; sd2Tg + MO1-rasip1 + MO4-tp53 ZDB-PUB-130807-5; (morphology) s843Tg; sd2Tg + MO2-rasip1 + MO4-tp53 ZDB-PUB-130807-5
- sars1 (seryl-tRNA synthetase 1): (increased diameter) sars1<s277/s277>; s843Tg ZDB-PUB-070614-17; (branchiness) sars1<ko095/ko095>; y1Tg ZDB-PUB-090511-24
- kdrl (kinase insert domain receptor like): (angiogenesis process quality) y1Tg + MO5-kdrl ZDB-PUB-140830-2; (aplastic) y1Tg + MO5-kdrl ZDB-PUB-140830-2; (broken) kdrl<um19/um19>; y1Tg ZDB-PUB-090310-21; 1 more
- pdgfra (platelet-derived growth factor receptor, alpha polypeptide): (perforate) pdgfra<b1059/b1059> (AB) ZDB-PUB-080227-18
- cald1b (caldesmon 1b): (morphology) WT + MO1-cald1b ZDB-PUB-081105-18; (dilated) WT + MO1-cald1b ZDB-PUB-081105-18
- padi2 (peptidyl arginine deiminase, type II): (morphology) zn1Tg + MO2-padi2 ZDB-PUB-170616-5; (decreased amount) zn1Tg + MO2-padi2 ZDB-PUB-170616-5; (morphology) zn1Tg + MO3-padi2 ZDB-PUB-170616-5; 1 more
- lnc.veal2: (increased permeability) lnc.veal2<gib005/+>; sd2Tg/sd2Tg; y1Tg/y1Tg ZDB-PUB-210629-39; (increased permeability) lnc.veal2<gib005/+> ZDB-PUB-210629-39
- qad: (misrouted) qad<s840/s840>; s843Tg ZDB-PUB-070614-17
- ntn4 (netrin 4): (physical object quality) y1Tg + MO2-ntn4 ZDB-PUB-120105-64; (physical object quality) y1Tg + MO1-ntn4 ZDB-PUB-120105-64
- notch3 (notch receptor 3): (hemorrhagic) notch3<fh332/fh332> ZDB-PUB-140127-7
- stk25a (serine/threonine kinase 25a): (spatial pattern) s843Tg + MO2-stk25a ZDB-PUB-120105-82; (attachment quality cranial vasculature) s843Tg + MO2-stk25a ZDB-PUB-120105-82
- gata2a (GATA binding protein 2a): (broken) gata2a<um27/um27>; sd2Tg; zf72Tg ZDB-PUB-150312-5
- dzip1 (DAZ interacting zinc finger protein 1): (hemorrhagic) dzip1<fo10a/fo10a> ZDB-PUB-100223-30; (hemorrhagic) dzip1<fo10a/+>; dzip1<tm79a/+> ZDB-PUB-100223-30; (hemorrhagic) dzip1<tm79a/tm79a> ZDB-PUB-100223-30
- rap1b (RAP1B, member of RAS oncogene family): (broken) WT + MO4-rap1b ZDB-PUB-090105-7; (broken) WT + MO3-rap1b ZDB-PUB-090105-7
- f3b (coagulation factor III, tissue factor b): (morphology) AB + MO1-f3b ZDB-PUB-111117-25
- cds2 (CDP-diacylglycerol synthase (phosphatidate cytidylyltransferase) 2): (absent) cds2<zy14/zy14>; s843Tg ZDB-PUB-130118-3
- c1ql4l (complement component 1, q subcomponent-like 4 like): (structure) zf528Tg + MO1-c1ql4l ZDB-PUB-080610-2
- smad2 (SMAD family member 2): (morphology) la116Tg + MO1-smad2 (AB) ZDB-PUB-070303-21
- hey2 (hes related family bHLH transcription factor with YRPW motif 2): (broken) hey2<m145/m145> (AB) ZDB-PUB-970210-24
- piezo1 (piezo type mechanosensitive ion channel component 1 (Er blood group)): (spatial pattern) piezo1<ion89d>; s843Tg ZDB-PUB-200823-8
- lztr1 (leucine zipper like post translational regulator 1): (malformed) lztr1<zf3274/zf3274> (AB) ZDB-PUB-191231-11
- ubiad1 (UbiA prenyltransferase domain containing 1): (degenerate) ubiad1<bns31131/bns31131>; s843Tg ZDB-PUB-130213-4; (degenerate) ubiad1<s587a/s587a>; s843Tg; sd2Tg ZDB-PUB-130410-15
- iars1 (isoleucyl-tRNA synthetase 1): (increased branchiness) iars1<y68/y68>; la116Tg ZDB-PUB-160130-9; (dorsal region increased branchiness) iars1<y68/y68>; la116Tg ZDB-PUB-160130-9; (angiogenic sprout increased amount) iars1<y68/y68>; la116Tg ZDB-PUB-160130-9; 4 more
- mir27b (microRNA 27b): (hemorrhagic) AB + MO1-mir27b ZDB-PUB-120106-3
- trim33l (tripartite motif containing 33, like): (disorganized) zf544Tg + MO1-trim33l ZDB-PUB-200930-1; (angiogenesis disrupted) zf544Tg + MO1-trim33l ZDB-PUB-200930-1
- cdh5 (cadherin 5): (hemorrhagic) s843Tg + MO2-cdh5 ZDB-PUB-170422-7; (hemorrhagic) AB + MO2-cdh5 ZDB-PUB-170422-7

Further genes annotated to more specific terms (151):
abcc9, ada2b, adcyap1r1a, adgra2, aggf1, aimp1a, akr1a1a, aldh3a1, amot, apoeb, appb, bach2a, birc5a, birc5b, ccdc57, ccm2, cd2ap, cep55l, cfi, chd7, cldn3c, cldn5a, col22a1, crip2, cxcl12b,
cxcr4a, dld, dlg4b, dre-mir-221, dyrk1aa, eif4e2, elmo1, elmo2, elmo3, eng, esama, f2r, f3a, fcsk, fgf8a, fkrp, fktn, flt4, foxc1a, foxe3, foxf2b, foxj1b, fzd4, gbf1, git1,
gmds, gmnc, hhex, hmga2, hps1, hps5, hs6st2, ikbkb, insra, insrb, itga4, itgav, itgb8, katnb1, kcnj8, klf2a, klf6a, lemd3, lgr, lmo2, lnc.tie1, ltbp3, mab21l2, mafba, magi3b,
mat2aa, mfap2, mgf, mib1, mt2, mtmr8, ndp, nkx2-5, nkx3-1, nme2b.1, notch1a, notch1b, notch2, npnta, nrp1a, nrp1b, ntn1a, nup88, nup98, pald1b, pax2a, pdgfba, pdgfrb, pdx1, phf21ab,
pitpnm3, pitx2, pld1a, plekhg5a, plekhg5b, plvapb, plxnd1, rcbtb1, reck, rfc2, rfc5, rspo1, sart1, scg2b, sema3fa, si:ch211-185a18.2, slc2a3a, smad9, spock1, stat4, stk25b, sulf2a, sulf2b, tbx1, tmem87b,
tnfrsf19, tnfrsf21, tspan5b, unc45a, unm_sj196, unm_sj44, unm_zf627, unm_zf628, unm_zf629, unm_zf630, unm_zf631, unm_zf632, unm_zf634, unm_zf635, unm_zf636, vegfaa, vegfba, vhl, vps28, wnt3a, wnt5b, wt1a, wwtr1, yap1, znf408,
znf703
